Organism: Danio rerio
Source: Alliance of Genome Resources disease annotations
Evidence codes: IEA electronic annotation

Associated genes (1):
- abcb4 (ATP binding cassette subfamily B member 4): implicated via orthology, IEA based on ABCB4 (Hsa)

Disease: intrahepatic cholestasis of pregnancy 3
An intrahepatic cholestasis of pregnancy characterized by autosomal dominant inheritance that has material basis in mutation in the ABCB4 gene on chromosome 7q21.
Identifier: DOID:0070229
Synonyms: ICP3; pregnancy related cholestasis 3
Parent terms: is a autosomal dominant disease; is a intrahepatic cholestasis of pregnancy
